Structure: forelimb digit 3 metacarpus pre-cartilage condensation
Species: Mus musculus
Database: Alliance of Genome Resources curated wild-type expression
Identifier: EMAPA:17718
Parent terms: is a metacarpus pre-cartilage condensation; part of forelimb digit 3 mesenchyme
Aspect: anatomical structure

Genes expressed here (2):
- Sox9 (SRY (sex determining region Y)-box 9): (TS21, RNA in situ) PMID:20034107
- Stc1 (stanniocalcin 1): (TS21, immunohistochemistry) PMID:11691643; (TS21, RNA in situ) PMID:11691643
